# Cronkhite-Canada syndrome

Organism: Xenopus laevis
Source: Alliance of Genome Resources disease annotations
Evidence codes: IEA electronic annotation

A stomach disease characterized by gastrointestinal hamartomatous polyposis, alopecia, onychodystrophy, skin hyperpigmentation, and diarrhea.

Associated genes (2):
- ank3.L (ankyrin 3, node of Ranvier (ankyrin G) L homeolog): implicated via orthology, IEA based on ANK3 (Hsa)
- ank3.S (ankyrin 3, node of Ranvier (ankyrin G) S homeolog): implicated via orthology, IEA based on ANK3 (Hsa)

Further genes annotated to more specific terms (21):
- smad10.L (SMAD family member 10 L homeolog)
- msh3.L (mutS homolog 3 L homeolog)
- ihh.L (indian hedgehog L homeolog)
- plcg1.S (phospholipase C gamma 1 S homeolog)
- bmpr1a.S (bone morphogenetic protein receptor type 1A S homeolog)
- axin2l.L (axin 2 like L homeolog)
- rnf43.S (ring finger protein 43 S homeolog)
- mutyh.L (mutY DNA glycosylase L homeolog)
- plcg1.L (phospholipase C gamma 1 L homeolog)
- rnf43.L (ring finger protein 43 L homeolog)
- stk11.S (serine/threonine kinase 11 S homeolog)
- bmpr1a.L (bone morphogenetic protein receptor type 1A L homeolog)
- ihh.S (indian hedgehog S homeolog)
- smad4.S (SMAD family member 4 S homeolog)
- smad4.L (SMAD family member 4 L homeolog)
- apc.S (adenomatous polyposis coli S homeolog)
- smad10.S (SMAD family member 10 S homeolog)
- axin2l.S (axin 2 like S homeolog)
- stk11.L (serine/threonine kinase 11 L homeolog)
- apc.L (adenomatous polyposis coli L homeolog)
- nthl1.L (nth-like DNA glycosylase 1 L homeolog)

Identifier: DOID:6225
Synonyms: gastric Cronkhite Canada polyposis; Gastrointestinal Polyposis; Intestinal Polyposis; polyposis, skin pigmentation, alopecia, and fingernail changes
Parent terms: is a intestinal disease; is a stomach disease
Child terms with annotated genes: familial adenomatous polyposis (15); juvenile polyposis syndrome (6); Peutz-Jeghers syndrome (2)
